# 'de novo' pyrimidine nucleobase biosynthetic process

Organism: Candida parapsilosis CDC317
Source: Gene Ontology annotations
Aspect: biological process
Evidence codes: IEA electronic annotation

The chemical reactions and pathways resulting in the formation of pyrimidine nucleobases, 1,3-diazine, organic nitrogenous bases, beginning with the synthesis of a pyrimidine ring from simpler precursors.

Genes annotated directly (1):
- CPA1 (carbamoyl-phosphate synthase (glutamine-hydrolyzing)): acts upstream of or within, IEA

Identifier: GO:0006207
Synonyms: 'de novo' pyrimidine base anabolism; 'de novo' pyrimidine base biosynthesis; 'de novo' pyrimidine base biosynthetic process; 'de novo' pyrimidine base formation; 'de novo' pyrimidine base synthesis
Parent terms: is a pyrimidine nucleobase biosynthetic process
